# Macrothrombocytopenia-lymphedema-developmental delay-facial dysmorphism-camptodactyly syndrome ORPHA:487796

Organism: Homo sapiens
Source: Enrichr library Orphanet Augmented 2021
Set type: genes associated with a disease
Resource: http://www.orphadata.org/

Genes (101):
- ABHD13 (abhydrolase domain containing 13)
- ABRACL (ABRA C-terminal like)
- ACTR2 (actin related protein 2)
- ACTR3 (actin related protein 3)
- ARF6 (ARF GTPase 6)
- ARPC2 (actin related protein 2/3 complex subunit 2)
- ARPC3 (actin related protein 2/3 complex subunit 3)
- ARPC4 (actin related protein 2/3 complex subunit 4)
- ARPC5 (actin related protein 2/3 complex subunit 5)
- ATG5 (autophagy related 5)
- B3GNT2 (UDP-GlcNAc:betaGal beta-1,3-N-acetylglucosaminyltransferase 2)
- BCL10 (BCL10 immune signaling adaptor)
- BIRC2 (baculoviral IAP repeat containing 2)
- BNIP2 (BCL2 interacting protein 2)
- BPGM (bisphosphoglycerate mutase)
- C1D (C1D nuclear receptor corepressor)
- C3orf38 (chromosome 3 open reading frame 38)
- C4orf33 (chromosome 4 open reading frame 33)
- CAP1 (cyclase associated actin cytoskeleton regulatory protein 1)
- CAPZA1 (capping actin protein of muscle Z-line subunit alpha 1)
- CASP3 (caspase 3)
- CD58 (CD58 molecule)
- CDC26 (cell division cycle 26)
- CDC42 (cell division cycle 42)
- CDC42SE1 (CDC42 small effector 1)
- CKLF (chemokine like factor)
- CLIC1 (CLIC family member 1)
- CMTM6 (CKLF like MARVEL transmembrane domain containing 6)
- CNOT8 (CCR4-NOT transcription complex subunit 8)
- COMMD8 (COMM domain containing 8)
- DCK (deoxycytidine kinase)
- DRAM2 (DNA damage regulated autophagy modulator 2)
- GNAI3 (G protein subunit alpha i3)
- GNG10 (G protein subunit gamma 10)
- GOLGA7 (golgin A7)
- GSKIP (GSK3B interacting protein)
- GTF2B (general transcription factor IIB)
- H3-3A (H3.3 histone A)
- H3-3B (H3.3 histone B)
- HMGN4 (high mobility group nucleosomal binding domain 4)
- IFNGR1 (interferon gamma receptor 1)
- KYAT3 (kynurenine aminotransferase 3)
- LAMTOR3 (late endosomal/lysosomal adaptor, MAPK and MTOR activator 3)
- MCUB (mitochondrial calcium uniporter dominant negative subunit beta)
- MMADHC (metabolism of cobalamin associated D)
- MOB1A (MOB kinase activator 1A)
- MYL12A (myosin light chain 12A)
- MYL12B (myosin light chain 12B)
- NAT1 (N-acetyltransferase 1)
- NCOA4 (nuclear receptor coactivator 4)
- NECAP2 (NECAP endocytosis associated 2)
- NIPSNAP3A (nipsnap homolog 3A)
- NOP10 (NOP10 ribonucleoprotein)
- NRAS (NRAS proto-oncogene, GTPase)
- NRBF2 (nuclear receptor binding factor 2)
- NXT2 (nuclear transport factor 2 like export factor 2)
- OSTC (oligosaccharyltransferase complex non-catalytic subunit)
- OSTF1 (osteoclast stimulating factor 1)
- PI4K2B (phosphatidylinositol 4-kinase type 2 beta)
- PLEKHF2 (pleckstrin homology and FYVE domain containing 2)
- PLGRKT (plasminogen receptor with a C-terminal lysine)
- PNRC2 (proline rich nuclear receptor coactivator 2)
- PPP2R3C (protein phosphatase 2 regulatory subunit B''gamma)
- PPP6C (protein phosphatase 6 catalytic subunit)
- PSMA1 (proteasome 20S subunit alpha 1)
- PSMG2 (proteasome assembly chaperone 2)
- PTBP3 (polypyrimidine tract binding protein 3)
- RAB8B (RAB8B, member RAS oncogene family)
- RALB (RAS like proto-oncogene B)
- RAMAC (RNA guanine-7 methyltransferase activating subunit)
- RAP1A (RAP1A, member of RAS oncogene family)
- RAP1B (RAP1B, member of RAS oncogene family)
- RAP2C (RAP2C, member of RAS oncogene family)
- RBM3 (RNA binding motif protein 3)
- RHOA (ras homolog family member A)
- RIT1 (Ras like without CAAX 1)
- RNF138 (ring finger protein 138)
- RP2 (RP2 activator of ARL3 GTPase)
- RPA2 (replication protein A2)
- RPF1 (ribosome production factor 1 homolog)
- SELENOF (selenoprotein F)
- SF3B6 (splicing factor 3b subunit 6)
- SNAP23 (synaptosome associated protein 23)
- SNX6 (sorting nexin 6)
- SPCS3 (signal peptidase complex subunit 3)
- STK17B (serine/threonine kinase 17b)
- SUMO1 (small ubiquitin like modifier 1)
- TANK (TRAF family member associated NFKB activator)
- TIFA (TRAF interacting protein with forkhead associated domain)
- TMEM123 (transmembrane protein 123)
- TMEM50A (transmembrane protein 50A)
- TMSB10 (thymosin beta 10)
- TPT1 (tumor protein, translationally-controlled 1)
- TRAM1 (translocation associated membrane protein 1)
- TRIM21 (tripartite motif containing 21)
- UBA3 (ubiquitin like modifier activating enzyme 3)
- UBE2D1 (ubiquitin conjugating enzyme E2 D1)
- UBE2D3 (ubiquitin conjugating enzyme E2 D3)
- UBE2J1 (ubiquitin conjugating enzyme E2 J1)
- VPS4B (vacuolar protein sorting 4 homolog B)
- YIPF1 (Yip1 domain family member 1)
